# Dnajc6

Organism: Mus musculus
Source: miEAA, miRTarBase mature

microRNAs (2):
- mmu-miR-223-3p
- mmu-miR-425-5p
